Lissencephaly due to TUBA1A mutation
Homo sapiens, Orphanet rare diseases and associated genes

Lissencephaly (LIS) due to TUBA1A mutation is a congenital cortical development anomaly due to abnormal neuronal migration involving neocortical and hippocampal lamination, corpus callosum, cerebellum and brainstem. A large clinical spectrum can be observed, from children with severe epilepsy and intellectual and motor deficit to cases with severe cerebral dysgenesis in the antenatal period leading to pregnancy termination due to the severity of the prognosis.

Identifier: ORPHA:171680
Parent terms: is a Lissencephaly

Associated genes (1):
- TUBA1A (tubulin alpha 1a): disease-causing germline mutation(s), PMID:18669490 PMID:18954413 PMID:22264709
